# ZNF419

Organism: Homo sapiens
Source: miEAA, NPInter precursor

microRNAs (3):
- hsa-mir-181d
- hsa-mir-181c
- hsa-mir-448
